GO term: basic amino acid transmembrane transport
Species: Mus musculus
Database: Gene Ontology annotations
Description: The directed movement of basic amino acids from one side of a membrane to the other.
Identifier: GO:1990822
Parent terms: is a amino acid transmembrane transport; is a basic amino acid transport
Child terms with annotated genes: basic amino acid transmembrane export from vacuole (2); L-histidine transmembrane export from vacuole (1); L-arginine transmembrane transport (19)
Aspect: biological process
Evidence codes: IEA electronic annotation

Genes annotated directly (1):
- Slc7a9 (solute carrier family 7 (cationic amino acid transporter, y+ system), member 9): involved in, IEA

Further genes annotated to more specific terms (19):
Slc7a2 Slc7a6 Slc7a1 Slc7a7 Slc66a1 Slc47a2 Slc7a3 Slc11a1 Slc38a4 Slc25a2 Slc22a2 Slc25a15 Tmem44 Slc38a9 Cln3 AU018091 Slc47a1 Slc15a4 Slc25a29
